SNX5 (Homo sapiens): relations recorded in curated interaction databases

SNX5 interacts with ANKFY1 (BioGRID) [PMID 34079125, 35831314]; APPBP2 (IntAct/BioGRID) [PMID 25416956, 32296183]; AQP2 (BioGRID) [PMID 28931009]; ARF6 (BioGRID) [PMID 34079125]; ARFIP2 (BioGRID) [PMID 22863883]; ARID4B (BioGRID) [PMID 35271311]; ATG12 (BioGRID) [PMID 34079125]; ATP1B3 (BioGRID) [PMID 35271311]; BANP (IntAct/BioGRID) [PMID 32296183]; BAP1 (BioGRID) [PMID 35446349]; BIN3 (IntAct/BioGRID) [PMID 26186194, 28514442, 33961781]; BLVRA (BioGRID) [PMID 26186194, 33961781]; BOP1 (BioGRID) [PMID 22863883]; C11orf42 (IntAct/BioGRID) [PMID 26186194, 28514442, 33961781]; C1orf87 (IntAct/BioGRID) [PMID 28514442, 33961781]; CAT (IntAct/BioGRID) [PMID 29568061]; CCDC102A (BioGRID) [PMID 33961781]; CCDC102B (IntAct/BioGRID) [PMID 28514442]; CDC37 (IntAct/BioGRID) [PMID 21900206]; CDH1 (BioGRID) [PMID 25468996]; CEACAM16 (BioGRID) [PMID 33961781]; CFTR (IntAct) [PMID 36012204]; CLTC (BioGRID) [PMID 15133132]; CLTCL1 (BioGRID) [PMID 15133132]; CUX2 (BioGRID) [PMID 33961781].
SNX5 interacts with CYLD (BioGRID) [PMID 31762063]; DCTN1 (BioGRID) [PMID 35831314]; DEFB136 (BioGRID) [PMID 33961781]; DISC1 (IntAct) [PMID 31413325]; DNAJB11 (IntAct/BioGRID) [PMID 21900206, 35271311]; DNAJC5 (BioGRID) [PMID 33957083]; DNM3 (IntAct/BioGRID) [PMID 26186194, 28514442, 33961781]; DSCR9 (IntAct) [PMID 35914814]; E2F1 (BIND) [PMID 12808131]; ELAC2 (BioGRID) [PMID 22863883]; ELOVL5 (BioGRID) [PMID 34079125]; FAM124A (BioGRID) [PMID 33961781]; FAM221A (IntAct/BioGRID) [PMID 26186194, 28514442, 33961781]; FAM90A1 (BioGRID) [PMID 26186194, 33961781]; FANCA (BioGRID) [PMID 10600472]; FBXW7 (BioGRID) [PMID 31281471]; GAGE1 (BioGRID) [PMID 33961781]; GAS2L1 (IntAct/BioGRID) [PMID 26186194, 28514442, 33961781]; GFRA1 (BioGRID) [PMID 35831314]; GJA1 (BioGRID) [PMID 34079125]; GNAO1 (BioGRID) [PMID 33961781]; GNAT2 (IntAct/BioGRID) [PMID 26186194, 28514442, 33961781]; GTF2E2 (IntAct/BioGRID) [PMID 28514442, 33961781]; HCLS1 (IntAct/BioGRID) [PMID 28514442, 33961781]; HGS (BioGRID) [PMID 23602387].
SNX5 interacts with HLA-B (BIND) [PMID 15226359]; HMOX2 (IntAct/BioGRID) [PMID 21900206]; HNF4A (BIND) [PMID 14988562]; HRAS (BioGRID) [PMID 30442766]; HSD3B7 (BioGRID) [PMID 34079125]; HYOU1 (BioGRID) [PMID 33961781]; IGF1R (IntAct/BioGRID) [PMID 35384245]; IGF2R (BioGRID) [PMID 35696571]; IGFBPL1 (BioGRID) [PMID 33961781]; INSR (IntAct/BioGRID) [PMID 35384245]; ITSN1 (IntAct/BioGRID) [PMID 16169070]; KLHL10 (IntAct/BioGRID) [PMID 28514442, 33961781]; KRAS (BioGRID) [PMID 30442766]; LAMP1 (IntAct/BioGRID) [PMID 29568061, 34079125]; LAMP2 (BioGRID) [PMID 34079125]; LAMP3 (BioGRID) [PMID 34079125]; LAMTOR1 (BioGRID) [PMID 34079125]; LAMTOR5 (IntAct/BioGRID) [PMID 23414517]; LAPTM4B (BioGRID) [PMID 25588945]; LRRC61 (BioGRID) [PMID 33957083]; MAPT (IntAct) [PMID 35063084]; MAX (BIND) [PMID 12808131]; MESD (IntAct/BioGRID) [PMID 21900206]; MIB1 (IntAct/BioGRID) [PMID 16857196]; MLX (IntAct/BioGRID) [PMID 28514442, 33961781].
SNX5 interacts with MYC (BIND) [PMID 12808131]; NDUFAF5 (BioGRID) [PMID 35831314]; NHLRC2 (BioGRID) [PMID 30397336]; NPTN (BioGRID) [PMID 33961781]; NRAS (BioGRID) [PMID 30442766]; NRP1 (BioGRID) [PMID 35696571]; NRP2 (BioGRID) [PMID 35696571]; NTNG1 (BioGRID) [PMID 33961781]; NUDCD1 (IntAct) [PMID 29021621]; NUP155 (BioGRID) [PMID 22863883]; OCLN (BioGRID) [PMID 34079125]; ODAD1 (BioGRID) [PMID 33961781]; OGT (BioGRID) [PMID 32994395]; PFDN1 (IntAct/BioGRID) [PMID 21900206]; PIP5K1C (BioGRID) [PMID 23602387, 25588945]; PRKN (BioGRID) [PMID 35256949, 35987950]; PRKRA (IntAct/BioGRID) [PMID 21900206]; PSMB8 (IntAct/BioGRID) [PMID 32296183]; RAB11A (BioGRID) [PMID 34079125]; RAB5A (BioGRID) [PMID 34079125]; RAB7A (BioGRID) [PMID 35831314]; RIGI (BioGRID) [PMID 31806368]; ROS1 (IntAct/BioGRID) [PMID 35384245]; SARS1 (BioGRID) [PMID 22863883]; SCLT1 (IntAct/BioGRID) [PMID 26638075].
SNX5 interacts with SDF2L1 (BioGRID) [PMID 35271311]; SEMA4C (BioGRID) [PMID 33961781]; SERBP1 (BioGRID) [PMID 33961781]; SIPA1L2 (BioGRID) [PMID 33961781]; SLC12A3 (BioGRID) [PMID 33961781]; SMAD4 (BioGRID) [PMID 31932471]; SNX1 (IntAct/BioGRID) [PMID 23085988, 26344197, 28514442, 33961781, 35271311, 35696571 and 1 more]; SNX17 (BioGRID) [PMID 35831314]; SNX2 (BioGRID) [PMID 21988832, 26344197, 35271311, 35831314]; SNX27 (BioGRID) [PMID 34315543, 35831314]; SNX3 (BioGRID) [PMID 35831314]; SNX6 (BioGRID) [PMID 35831314]; SPANXB1 (BioGRID) [PMID 33961781]; STAC2 (BioGRID) [PMID 33961781]; STK4 (IntAct/BioGRID) [PMID 24255178]; STX7 (BioGRID) [PMID 34079125]; TAF1 (BIND) [PMID 12808131]; TBC1D5 (BioGRID) [PMID 35831314]; TEX28 (IntAct/BioGRID) [PMID 28514442, 33961781]; TEX28P1 (IntAct/BioGRID) [PMID 28514442, 33961781]; TEX28P2 (IntAct/BioGRID) [PMID 28514442, 33961781]; TFRC (BioGRID) [PMID 34709727]; TGOLN2 (IntAct/BioGRID) [PMID 29568061]; TIPARP (BioGRID) [PMID 35439318]; TOM1 (BioGRID) [PMID 33961781].
SNX5 interacts with TP53 (IntAct/BioGRID) [PMID 34591612]; TRIM25 (BioGRID) [PMID 29117863]; TRIM67 (BioGRID) [PMID 36215168]; VAPB (IntAct/BioGRID) [PMID 26186194, 28514442, 33961781]; VPS26A (BioGRID) [PMID 35831314]; VPS29 (BioGRID) [PMID 35831314]; VPS33A (BioGRID) [PMID 29778605]; VPS33B (BioGRID) [PMID 22939629]; VPS35 (BioGRID) [PMID 35831314]; XPO5 (BioGRID) [PMID 22863883]; ZBTB3 (BioGRID) [PMID 33961781]; ZRANB1 (BioGRID) [PMID 35944360]; ZYX (IntAct) [PMID 11423549].